Structure: epithalamus marginal layer
Species: Mus musculus
Database: Alliance of Genome Resources curated wild-type expression
Identifier: EMAPA:17534
Parent terms: part of epithalamus
Aspect: anatomical structure

Genes expressed here (1):
- Tesc (tescalcin): (TS23, RNA in situ) PMID:21267068
